Relations of Homo sapiens LRRFIP2 in curated interaction databases, through Pathway Commons

LRRFIP2 interacts with ABRA (BioGRID) [PMID 33961781]; ACTB (IntAct/BioGRID) [PMID 26496610, 34079125]; ACTC1 (BioGRID) [PMID 30890647]; ACTG1 (BioGRID) [PMID 35271311]; ANLN (BioGRID) [PMID 31586073]; ARPC1B (BioGRID) [PMID 36380368]; ATG16L1 (BioGRID) [PMID 30196744]; ATPAF2 (IntAct/BioGRID) [PMID 25416956, 25910212, 31515488]; BASP1 (BioGRID) [PMID 35831314]; BCAR1 (IntAct) [PMID 28007913]; BTF3 (BioGRID) [PMID 33644029]; CALM1 (BioGRID) [PMID 35271311]; CALM2 (BioGRID) [PMID 35271311]; CALM3 (BioGRID) [PMID 35271311]; CAPZA1 (BioGRID) [PMID 26344197]; CAPZA2 (IntAct/BioGRID) [PMID 26496610]; CAPZB (BioGRID) [PMID 35271311]; CCNF (BioGRID) [PMID 33729478]; CD247 (IntAct) [PMID 24502978]; CDK2 (IntAct/BioGRID) [PMID 26496610]; CDK9 (BioGRID) [PMID 26209609]; CENPQ (BioGRID) [PMID 33961781]; CFTR (IntAct/BioGRID) [PMID 17110338, 26618866, 29924966, 36012204]; CRYGD (BioGRID) [PMID 33961781]; CTBP1 (IntAct) [PMID 31041561].
LRRFIP2 interacts with CTNNB1 (BioGRID) [PMID 27684187]; CTTN (BioGRID) [PMID 35271311]; DBN1 (IntAct/BioGRID) [PMID 26496610]; DDX39B (BioGRID) [PMID 27684187]; DOT1L (BioGRID) [PMID 35850772]; DPP4 (BioGRID) [PMID 34709727]; DVL3 (IntAct) [PMID 15677333]; DYRK1A (BioGRID) [PMID 30773093]; EIF4G3 (BioGRID) [PMID 35831314]; ELAVL1 (BioGRID) [PMID 19322201]; EXOSC7 (BioGRID) [PMID 35831314]; FAM133A (BioGRID) [PMID 33961781]; FGD5 (BioGRID) [PMID 33762435]; FLII (IntAct/BioGRID) [PMID 10366446, 19265123, 26344197, 33961781]; GOPC (BioGRID) [PMID 35831314]; GRB2 (IntAct) [PMID 12577067]; GRIN3B (BioGRID) [PMID 33961781]; H2BC21 (IntAct/BioGRID) [PMID 30021884]; HDAC4 (BioGRID) [PMID 27684187]; HDAC6 (BioGRID) [PMID 35676659]; HDLBP (BioGRID) [PMID 36244648]; HSPA8 (BioGRID) [PMID 27684187]; HSPH1 (BioGRID) [PMID 35831314]; IFI16 (BioGRID) [PMID 25693804]; IQGAP1 (IntAct/BioGRID) [PMID 26496610].
LRRFIP2 interacts with ISG15 (BioGRID) [PMID 33024031]; KARS1 (IntAct/BioGRID) [PMID 28514442, 33961781]; KIF14 (BioGRID) [PMID 31586073]; MAP1LC3B (BioGRID) [PMID 31006538]; MAPT (IntAct) [PMID 35063084]; MYC (BioGRID) [PMID 35013218]; MYD88 (BioGRID) [PMID 19265123]; MYH14 (IntAct/BioGRID) [PMID 30021884]; MYH9 (IntAct/BioGRID) [PMID 26496610]; MYL12A (BioGRID) [PMID 35271311]; MYO18A (IntAct/BioGRID) [PMID 26496610]; MYO19 (IntAct/BioGRID) [PMID 26496610]; MYO5C (IntAct/BioGRID) [PMID 26496610]; NPC1 (BioGRID) [PMID 33144569]; OGT (BioGRID) [PMID 32994395]; PAN2 (BioGRID) [PMID 23398456]; PIAS1 (BioGRID) [PMID 34537242]; PLK4 (BioGRID) [PMID 27872092]; PPIE (BioGRID) [PMID 27684187]; PPP1CB (IntAct/BioGRID) [PMID 26496610]; PPP1CC (BioGRID) [PMID 30344098]; PPP2R2A (BioGRID) [PMID 35831314]; PRKN (BioGRID) [PMID 35256949]; PSMB10 (BioGRID) [PMID 35271311]; PSMC2 (BioGRID) [PMID 35831314].
LRRFIP2 interacts with PSMC3 (BioGRID) [PMID 35831314]; PSMC4 (BioGRID) [PMID 35831314]; PTBP3 (IntAct) [PMID 22575643]; PYGL (IntAct/BioGRID) [PMID 30021884]; RAF1 (BioGRID) [PMID 36244648]; RASSF7 (IntAct/BioGRID) [PMID 28514442]; RHOBTB2 (BioGRID) [PMID 31871319]; RHOD (BioGRID) [PMID 31871319]; RNF123 (BioGRID) [PMID 29676528]; RNF138 (BioGRID) [PMID 27684187]; RNF26 (BioGRID) [PMID 32614325]; RNF6 (BioGRID) [PMID 27684187]; RXRA (BioGRID) [PMID 33961781]; SDCCAG8 (IntAct) [PMID 27224062]; SH2D1A (BioGRID) [PMID 33961781]; SMUG1 (BioGRID) [PMID 33961781]; SNRNP70 (BioGRID) [PMID 29802200]; SNX27 (BioGRID) [PMID 34315543]; STAT3 (IntAct/BioGRID) [PMID 25609649]; STAU1 (BioGRID) [PMID 30948266]; SYNPO (IntAct/BioGRID) [PMID 26496610]; TJP1 (BioGRID) [PMID 35831314]; TMEM147 (BioGRID) [PMID 33961781]; TMOD1 (IntAct/BioGRID) [PMID 26186194, 28514442, 33961781, 34079125]; TMOD3 (IntAct/BioGRID) [PMID 28514442, 33961781].
LRRFIP2 interacts with TMOD4 (IntAct/BioGRID) [PMID 28514442, 33961781]; TMPO (BioGRID) [PMID 28902428]; TNF (BioGRID) [PMID 27545878]; TRIM14 (BioGRID) [PMID 29053956]; TRIM37 (BioGRID) [PMID 33194618]; TRIM67 (BioGRID) [PMID 36215168]; UBD (BioGRID) [PMID 23036196]; USP11 (BioGRID) [PMID 36490346]; VMP1 (IntAct/BioGRID) [PMID 30833792]; WASF2 (BioGRID) [PMID 35831314]; YWHAE (BioGRID) [PMID 23472066]; ZBTB18 (IntAct) [PMID 35800763]; ZDHHC5 (IntAct) [PMID 31402609]; ZNF585A (BioGRID) [PMID 26496610]; ZRANB1 (BioGRID) [PMID 35944360].